modifications
Homo sapiens, Harmonizome dataset GeneRIF Biological Term Annotations

Set type: biological term
Association: gene-biological term associations from literature-supported statements describing functions of genes
Measurement: association by literature curation

Genes (421):
ABCB1, ACTG1, ACYP2, ADIPOQ, AGO2, AGT, AGTR1, AIRE, ALB, ALOX5, ANXA1, APOA1, APOA5, APOC3, APOE, APOH, APP, APTX, AR, ARF1, ARHGDIA, ARL2, ASPA, ATP5F1A, ATXN2,
BAAT, BAG3, BCL2, BDNF, BIRC3, BIRC5, BMI1, BMP6, BRAF, BRCA1, BTK, C1R, C1S, C3, CALB1, CASK, CASP3, CASP8, CAV1, CBL, CBX2, CBX3, CBX4, CBX5, CCR5,
CD40LG, CD63, CD7, CD70, CDH1, CDH6, CDK9, CDKN1C, CDKN2A, CDKN2B, CDYL, CEBPA, CEBPB, CETP, CFLAR, CFTR, CGA, CHD5, CHFR, CHMP1A, CIITA, CKB, CLCN1, CLCN5, CLDN3,
CLDN4, CLNS1A, CNNM2, COIL, COL1A1, CRYGB, CRYGD, CSK, CST6, CSTB, CTBP1, CTCF, CTNND1, CUX1, CXADR, CXCL10, CXCL12, CXCL5, CXCL8, CXCR4, CYP19A1, CYP24A1, CYP27A1, CYP2J2, DICER1,
DKK1, DNMT1, DNMT3B, DSC1, DSTN, DUOX2, DUX4L1, DVL3, DYRK1A, EDNRA, EDNRB, EFNA2, EHMT2, EIF2AK2, ELAVL1, ELN, EP300, EPB41L1, EPOR, ESR1, ESR2, EZH2, EZR, F2, F3,
FAS, FASLG, FBN1, FBXO11, FGFR1, FGFR4, FHL2, FMR1, FOXC1, FOXO1, FOXO3, FTO, FURIN, FUS, FXYD1, GADD45A, GALNT4, GAST, GATA2, GCG, GGT1, GJB2, GLRA1, GNRHR, GOLGB1,
GOT1, GPT, GRIK2, GRM1, GSTP1, H1-2, H1-4, H19, H2AC20, H2AZ1, H2BC21, H2BC8, H3-3A, H3-4, H3C6, H4C16, HAS2-AS1, HBB, HDAC1, HDAC4, HFE, HGF, HIF1A, HLA-DRB1, HLA-G,
HMGA1, HMGA2, HMGB1, HMGCL, HNF4A, HNRNPF, HNRNPH1, HPSE, HRAS, HS6ST1, HSF1, HSPA1A, HSPA5, HTR4, HTT, IDH1, IDO1, IFNG, IGF1, IGF2, IKZF1, IKZF3, IL15, IL1A, IL1B,
IL20, IL23A, IL3, IL6, INHBA, IRF8, ITGA5, ITGB1, JDP2, KAT5, KCNE1, KCNH2, KCNQ1, KCNQ1OT1, KDM1A, KEAP1, KIF18A, KIR2DL1, KLK8, KRAS, LEP, LEPR, LGALS3, LHCGR, LIN9,
LIPG, LRRK2, LSM10, LSM11, LTF, MAPK14, MAPK8, MAPKAPK5, MAPT, MAX, MBD4, MBP, MCPH1, MDM2, MDM4, MECP2, MEF2C, MEF2D, MGAT4A, MGAT5, MGMT, MIP, MIR1260B, MIR146A, MIR199B,
MIR212, MIR34B, MIR369, MIR371A, MLH1, MMP9, MRTFA, MSH2, MT-ND1, MT-TK, MTHFR, MUC2, MUC5AC, MUC5B, MUC6, MYBPC3, MYC, NANOG, NARF, NDN, NF1, NFATC1, NFE2, NFE2L2, NFIL3,
NFKB1, NFYC, NGFR, NKX2-1, NOS1, NOS2, NOS3, NOTCH1, NR1I2, NR3C1, NRAS, OGA, OGT, OPRK1, OPRM1, ORAI1, ORM1, OTUB1, PADI4, PAF1, PAG1, PARK7, PARP1, PCNA, PDE11A,
PDIA3, PDX1, PECAM1, PIK3CA, PIN1, PIP, PMEL, PML, POLL, POT1, POU2F1, POU5F1, PPARGC1A, PRDM2, PRKG1, PRKN, PRMT5, PRMT7, PRNP, PROM1, PRRX2, PTEN, PTGIR, PXN, QPCT,
RANBP2, RARA, RASL10A, RASSF1, RBM5, RBM8A, RELA, RELB, RFX1, RNASE3, ROR1, ROS1, RUNX1, RYR1, S100A4, SAMHD1, SCARB1, SCGB1A1, SCN1A, SELP, SERPINB5, SERPINE1, SFRP1, SFRP2, SHC1,
SIRT1, SIRT2, SIRT4, SIRT6, SLC26A9, SLC4A1, SLC5A5, SLC6A2, SLC6A4, SMAD4, SMARCA4, SMARCA5, SMARCB1, SMURF2, SNCA, SOD1, SOD2, SOD3, SOX11, SOX2, SP1, SPI1, SPP1, SQSTM1, SRY,
SSTR2, STAT3, SUMO3, TAGLN3, TARDBP, TBCA, TBX21, TERT, TET2, TFF1, TFPI2, TGFB1, TGM2, THRB, TLR4, TLR9, TNF, TNFSF10, TNFSF11, TNNC1, TNNI3, TNNT2, TNPO1, TOP1, TP53,
TP63, TRAF3, TRH, TRIM28, TRIM33, TRIM50, TRMT9B, TSPY1, TTR, TUBB3, TWIST1, UHRF1, VCAN, VHL, WRN, XRCC1, XRCC5, ZAP70, ZNF154, ZNF274, ZNF76
